acquired immunodeficiency syndrome
Saccharomyces cerevisiae S288C, Alliance of Genome Resources disease annotations

A Human immunodeficiency virus infectious disease that results in reduction in the numbers of CD4-bearing helper T cells below 200 per microliter of blood or 14% of all lymphocytes thereby rendering the subject highly vulnerable to life-threatening infections and cancers, has material basis in Human immunodeficiency virus 1 (Lentivirus humimdef1) or Human immunodeficiency virus 2 (Lentivirus humimdef2), which are transmitted by sexual contact, transmitted by transfer of blood, semen, vaginal fluid, pre-ejaculate, or breast milk, transmitted by congenital method, and transmitted by contaminated needles. Opportunistic infections are common in people with AIDS.

Identifier: DOID:635
Synonyms: acquired immune deficiency; Acquired Immune Deficiency Syndrome; Acquired Immuno Deficiency Syndrome; Acquired Immunodeficiency Syndromes; acquired immuno-deficiency syndromes; acquired immunologic deficiency syndrome
Parent terms: is a human immunodeficiency virus infectious disease; is a Slow Virus Diseases
Evidence codes: IEA electronic annotation

Associated genes (3):
- RAD3 (TFIIH/NER complex ATP-dependent 5'-3' DNA helicase subunit RAD3): implicated via orthology, IEA based on ERCC2 (Hsa)
- STE6 (ATP-binding cassette a-factor transporter STE6): implicated via orthology, IEA based on ABCB1 (Hsa)
- BNA2 (dioxygenase BNA2): marker via orthology, IEA based on IDO1 (Hsa)
